PMC6416318-41467 2019 8976 MOESM5 ESM.xlsx-DE CON GM Vs CON WM down-Unnamed 0
Homo sapiens, Enrichr library Rummagene signatures

Study: PMC6416318
Set type: gene sets mined from supplementary tables of open-access papers
Resource: https://rummagene.com/

Labelled down (564):
ABCA2 ABHD12 ABHD2 ABITRAM ABL2 ACO2 ACOT11 ACSM5 ACY1 ADCY3 AGA AGPS AHCTF1 AHCY AKR1B1 ALCAM ALDH1A1 ALDH1A2 ALDH5A1 ALDH9A1 ALKBH5 ANGPTL4 ANKHD1 ANKHD1-EIF4EBP3 ANKRD37
ANP32E ANXA4 ANXA7 AP2M1 APBA2 APLP1 APOC1 APOE APPL1 APRT ARC ARID5B ARL4C ARL5A ARL5B ARNT2 ARRDC3 ASAH1 ATF3 ATP1A1 ATP1B1 BCL2L13 BCL7A BHLHE40 BRCC3
BRD2 BTBD2 BTG3 BZW1 C5AR1 CADM1 CADM3 CAPG CAPNS1 CARMIL1 CARNS1 CCDC170 CCL18 CCL3 CCL3L1 CCL3L3 CCL4 CCL4L1 CCL4L2 CD83 CD9 CDH11 CEBPA CERS4 CFAP263
CFAP43 CFAP90 CHRNA1 CIART CITED4 CLDN11 CLIC4 CLIC6 CLIP3 CLXN CMTM3 CNP CNTN2 CNTNAP3 CNTNAP3B CNTNAP3C COBL COL16A1 COL1A1 COMMD6 CORO2B CPNE8 CRB1 CREBL2 CRTAP
CRYAB CSRNP1 CTNNA1 CTSB CTSD CTTN CXCL16 CXCR4 DARS1 DBNDD2 DCP1B DDB1 DDI2 DDX10 DEK DIRAS1 DNAAF1 DNAAF3 DNAH11 DNAH2 DNAH3 DNAH5 DNAH7 DNAH9 DNAJC6
DOCK3 DOP1B DPP6 DPYD DPYSL3 DTNA DUSP10 DUSP2 DVL2 DYNC2H1 EBP ECHS1 EDIL3 EEF1A1 EEF1A1P5 EEF1G EEF2 EFEMP1 EGR3 EIF3C EIF3CL EIF3L EIF4B ELL2 ENOPH1
ENPP4 EPB41L2 ETF1 ETV3 FADS2 FAH FAM135B FAM216B FAM53B FAU FCMR FEZ1 FKBP7 FKBP8 FN1 FNIP2 FOSL2 FOXO3 FRMPD2 FRMPD2B FSBP FTH1 FTL GAB2 GAB4
GABARAPL1 GABARAPL3 GABRG1 GALE GAMT GARIN4 GAS2L1 GASK1A GFAP GJA1 GLMP GMPR GNA13 GNAI2 GNAS GNG12 GPC4 GPD2 GPI GPM6B GPNMB GPR161 GPR183 GPR37 GPRC5B
GPX1 GPX4 GRIK5 GSDME GSN GSTM1 GSTM5 GSTP1 GSTT1 H1-3 H2AC25 H3-3A H3-5 HADHA HAVCR2 HES1 HEXB HGF HHATL HIF1A HLA-DOA HLA-DRA HMGCS1 HPRT1 HSF1
HSPA8 HYDIN ICAM5 IFITM10 IFRD1 IFT88 IGF1R IGLON5 IL1A IL23A IL5RA IMPDH2 INHBA INSIG1 INTS6 IPO7 IQCN IQGAP2 IRS2 ITGA3 ITPKB JMY JUNB JUND KANSL1
KCNJ16 KCNJ5 KCNN3 KCNQ1 KCTD13 KDM3A KDM6B KIF1A KITLG KLF10 KLF4 KLF5 KLF6 KNDC1 KTN1 LDHA LDHB LDLRAD3 LGALS1 LONRF3 LRBA LRIG3 LYRM9 MAFF MAG
MAMLD1 MAN1A1 MAOB MAP1A MAPK8IP1 MAPRE1 MATN2 MBP MCUB MGST1 MICOS13 MID1IP1 MINK1 MITF MLF1 MLPH MOBP MOG MPDZ MROH7 MRPL21 MSR1 MSX1 MT1X MT2A
MXI1 MYH10 MYH14 MYO10 MYO1E MYRF MZT2A MZT2B NAF1 NAP1L1 NAXE NBDY NBEA NBEAL1 NCAM1 NDUFA13 NDUFB11 NDUFS8 NEDD9 NEMP2 NEU4 NFIL3 NFKBIA NFKBID NFKBIZ
NOP53 NPM3 NR4A1 NR4A2 NRARP NRCAM NSA2 NTRK2 NUPR1 NWD1 ODAD1 ODC1 OLIG2 OLR1 PABPC1 PABPC3 PABPC4 PACS1 PADI2 PANK4 PAPSS2 PCDH10 PCDH9 PCK1 PCK2
PDE4B PDE8A PDGFB PEPD PGLS PHB2 PHGDH PHLDA1 PHLPP1 PITPNM3 PKM PLAUR PLEKHG2 PLOD2 PLP1 PLPP3 PLXNB3 PNMA1 POLR1A POU5F1 POU5F1B PPP1R15A PPP1R26 PPT1 PRDM1
PRKAA2 PRPS2 PRR5L PSD PTGER4 PTGS2 PTMA PTP4A2 PTPRG PTPRS PTPRZ1 PUDP PZP QDPR RAB20 RAB3GAP1 RAB4A RAB5C RACK1 RALBP1 RAPGEF1 RAPGEF5 RASA3 RASD2 RASGEF1B
RBM14 RBM14-RBM4 RFX2 RGS1 RGS13 RHOA RIN1 RIPOR3 RNASEH2A RNF122 RNF130 RNF217 ROR2 RPL10A RPL12 RPL13 RPL13A RPL14 RPL15 RPL17 RPL18 RPL18A RPL19 RPL21 RPL24
RPL29 RPL3 RPL32 RPL37A RPL37AP8 RPL4 RPL6 RPL7 RPL7A RPL8 RPLP0 RPLP0P6 RPS10 RPS11 RPS12 RPS13 RPS14 RPS16 RPS19 RPS2 RPS3 RPS5 RPS6 RPS7 RPS8
RPS9 RPSA RPSA2 RSL1D1 RWDD2A S100A1 SCD SCIN SDC2 SEC11A SEMA5A SERPINA3 SGK1 SH3BGRL SH3BP4 SH3KBP1 SHF SHMT2 SHOX2 SIK1 SLC15A3 SLC2A9 SLC3A2 SLC47A1 SLC47A2
SLC7A5 SLIT2 SMARCA5 SMG9 SMOC1 SNCA SND1 SOD2 SORBS1 SORL1 SOX2 SPAG17 SPIRE1 SPP1 SQSTM1 SRARP SREBF2 STC2 STX11 STX4 SYAP1 SYK TAF10 TAGAP TAMALIN
TANC2 TAX1BP3 TEX2 TF TGIF1 TIMP2 TIPARP TLCD2 TLN1 TMBIM1 TMBIM6 TMEM169 TMEM52B TNFAIP3 TNFRSF13C TNFSF12 TNFSF12-TNFSF13 TOMM20 TONSL TOP2B TPI1 TPPP3 TPT1 TPT1P8 TRHDE
TRIM47 TSC22D2 TSKU TSPAN4 TSPAN6 TTYH1 TUBA1B TUBB2B TUBB4A TULP2 UAP1L1 ULBP1 ULBP2 ULBP3 USF2 USP2 USP35 UXT VAT1 VEGFA VEGFB VIM VPS35 VPS41 VWA3B
WARS1 WDFY4 WDR1 WIPF3 WWC1 XPR1 XTBD1 YWHAZ ZBBX ZC3H12A ZFAND5 ZMYND15 ZNF670 ZNF703
